absent fibroblast proliferation
Mus musculus, Mouse Genome Informatics, Mammalian Phenotype annotations of single-gene genotypes

failure of a fibroblast cell population to undergo expansion by cell division

Identifier: MP:0011705
Synonyms: failure of fibroblast proliferation
Parent terms: is a decreased fibroblast proliferation

Genes whose perturbation gives this phenotype (6):
- Dnm1l (dynamin 1-like): Dnm1l<Py>/Dnm1l<Py> PMID:20585624
- Hus1 (HUS1 checkpoint clamp component): Hus1<tm1Led>/Hus1<tm1Led> PMID:10921903
- Map3k7 (mitogen-activated protein kinase kinase kinase 7): Map3k7<tm1.1Aki>/Map3k7<tm1.1Aki> PMID:16186825
- Myc (Myc proto-oncogene, bHLH transcription factor): Myc<tm1Atp>/Myc<tm1Atp> PMID:11742404
- Sp2 (Sp2 transcription factor): Sp2<tm1.2Sus>/Sp2<tm1.2Sus> PMID:20221402
- Txnrd1 (thioredoxin reductase 1): Txnrd1<tm1.1Marc>/Txnrd1<tm1.1Marc> PMID:15713651
